Organism: Homo sapiens
Source: Orphanet rare diseases and associated genes

Associated genes (2):
- GH1 (growth hormone 1): disease-causing germline mutation(s), PMID:19762173 PMID:22139958
- POU1F1 (POU class 1 homeobox 1): disease-causing germline mutation(s) (gain of function), PMID:26612202

Disease: Isolated growth hormone deficiency type II
Identifier: ORPHA:231679
Parent terms: is a Non-acquired isolated growth hormone deficiency
